connexin complex
Xenopus tropicalis, Gene Ontology annotations

An assembly of six molecules of connexin, made in the Golgi apparatus and subsequently transported to the plasma membrane, where docking of two connexons on apposed plasma membranes across the extracellular space forms a gap junction.

Identifier: GO:0005922
Synonyms: connexon
Parent terms: is a plasma membrane protein complex; part of gap junction
Aspect: cellular component
Evidence codes: IBA biological aspect of ancestor; IEA electronic annotation

Genes annotated directly (2):
- LOC101735095 (gap junction beta-1 protein-like): part of, IEA
- LOC116407569 (gap junction beta-3 protein-like): part of, IEA

Genes annotated directly: part of, IEA; IBA (24):
gja10, LOC100494762, gjb4, gja7, XB5805949, gja4, gjb1, gjc1, gja4.2, gjc2, gja1, gja3, gjb3, gjd4, LOC101734565, gja8, gja9, MGC69466, gja5, gjd2, gjd3, gjb2, gjb7, gje1
